# nephropathy in other diseases

Organism: Homo sapiens
Source: Harmonizome dataset GAD Gene-Disease Associations
Set type: disease
Association: gene-disease associations curated from genetic association studies
Measurement: genetic association by data aggregation from genome-wide association and other genetic association studies

disease cluster belonging to disease group renal (Genetic Association Database)

Genes (26):
- ACE (angiotensin I converting enzyme)
- AGT (angiotensinogen)
- AGTR1 (angiotensin II receptor type 1)
- AKR1B1 (aldo-keto reductase family 1 member B)
- APOB (apolipoprotein B)
- APOE (apolipoprotein E)
- CALD1 (caldesmon 1)
- CCL2 (C-C motif chemokine ligand 2)
- CCL5 (C-C motif chemokine ligand 5)
- CCR5 (C-C motif chemokine receptor 5)
- CNDP1 (carnosine dipeptidase 1)
- ENPP1 (ectonucleotide pyrophosphatase/phosphodiesterase 1)
- FCGR2A (Fc gamma receptor IIa)
- HLA-DPB1 (major histocompatibility complex, class II, DP beta 1)
- HLA-DQA1 (major histocompatibility complex, class II, DQ alpha 1)
- HLA-DQB1 (major histocompatibility complex, class II, DQ beta 1)
- HLA-DRB1 (major histocompatibility complex, class II, DR beta 1)
- IGHMBP2 (immunoglobulin mu DNA binding protein 2)
- NOS3 (nitric oxide synthase 3)
- NPPA (natriuretic peptide A)
- PON1 (paraoxonase 1)
- PON2 (paraoxonase 2)
- SERPINE1 (serpin family E member 1)
- SLC12A3 (solute carrier family 12 member 3)
- SLC2A1 (solute carrier family 2 member 1)
- TSC22D1 (TSC22 domain family member 1)
